Phenotype: abnormal membranous labyrinth morphology
Species: Mus musculus
Database: Mouse Genome Informatics, Mammalian Phenotype annotations of single-gene genotypes
Description: any structural anomaly of the complex arrangement of communicating canaliculi and sacs suspended within the cavity of the bony labyrinth of the inner ear
Identifier: MP:0000035
Parent terms: is a abnormal inner ear morphology
Child terms with annotated genes: abnormal cochlear labyrinth morphology (246); abnormal vestibular labyrinth morphology (87)

Genes whose perturbation gives this phenotype (20):
- Atp6v1b1 (ATPase, H+ transporting, lysosomal V1 subunit B1): Atp6v1b1<vtx>/Atp6v1b1<vtx> PMID:28934385
- Cachd1 (cache domain containing 1): Cachd1<em1Kjn>/Cachd1<em1Kjn> PMID:34388681
- Col4a3 (collagen, type IV, alpha 3): Col4a3<tm1Dec>/Col4a3<tm1Dec> PMID:9682811
- Fgf3 (fibroblast growth factor 3): Fgf3<tm1Mrc>/Fgf3<tm1Mrc> PMID:17855431; Fgf3<tm1.1Sms>/Fgf3<tm1.1Sms> PMID:17855431
- Fgfr2 (fibroblast growth factor receptor 2): Fgfr2<tm1.1Dsn>/Fgfr2<tm1.1Dsn> PMID:10934262
- Fign (fidgetin): Fign<fi>/Fign<fi>
- Foxi1 (forkhead box I1): Foxi1<tm1Sven>/Foxi1<tm1Sven> PMID:12642503
- Gbx2 (gastrulation brain homeobox 2): Gbx2<tm1.1Mrt>/Gbx2<tm1.1Mrt> PMID:9247335; Gbx2<tm1.1Mrt>/Gbx2<tm1.1Mrt> PMID:15829521
- hml: hml/hml PMID:21179397
- Hmx2 (H6 homeobox 2): Hmx3/Hmx2<tm3Tlu>/Hmx3/Hmx2<tm3Tlu> PMID:15363417
- Hmx3 (H6 homeobox 3): Hmx3/Hmx2<tm3Tlu>/Hmx3/Hmx2<tm3Tlu> PMID:15363417
- Hoxa1 (homeobox A1): Hoxa1<tm1Ipc>/Hoxa1<tm1Ipc> PMID:11528388
- Kcnq1 (potassium voltage-gated channel, subfamily Q, member 1): Kcnq1<tm2Kpfe>/Kcnq1<tm2Kpfe> PMID:15498462
- Lmx1a (LIM homeobox transcription factor 1 alpha): Lmx1a<dr-10J>/Lmx1a<dr-10J>
- Mafb (MAF bZIP transcription factor B): Mafb<kr>/Mafb<kr> PMID:14207033
- pr (porcine tail): pr/pr
- rg: rg/rg
- Sig (sightless): Sig/Sig
- Slc12a2 (solute carrier family 12, member 2): Slc12a2<sy-ns>/Slc12a2<sy-ns> PMID:10401008; Slc12a2<tm1Ges>/Slc12a2<tm1Ges> PMID:10480906; Slc12a2<tm2Bhk>/Slc12a2<tm2Bhk> PMID:11377879
- sy (shaker-with-syndactylism deletion region): sy/sy PMID:14061956

Further genes annotated to more specific terms (259):
Pls1 Baiap2l2 Myo3a Slc26a5 Sox2 Casp3 Kcnma1 Lmo4 Man2b1 Cib2 Bdnf Tbx10 Six1 Efnb2 Polg Slc44a2 Bloc1s5 Mks1 Fzd4 Espnl Fscn2 Celsr1 Cldn14 Bbs1 Ror1
Cldn9 Ror2 Ercc1 mix Ush1g Fgfr3 Cmah Hoxb2 Psap Ntrk3 Atf2 Spry2 pvt Nr2f1 Ptk7 Duox2 Cacna1d Sobp Ap1g1 Ceacam16 Slc26a4 Bmp4 Msrb3 Myo15a Tectb
Sec24b Gas2 Tpo Gabra5 Slc30a4 Slc12a6 Myo7a Sod1 Bsn Slc7a8 co Atp6v0a4 Tyrp1 Smpx Lhfpl5 Phex Otof Hr Nptn Vangl1 Kcne1 Fbxo2 Ppip5k2 Scarb2 Gata3
Traf6 Atg5 Gjb6 Lama2 Atp8b1 Fat4 Kit Igf1 Mif Chrna10 Jag2 Fgf20 Mkks Hpn Cyba Pax3 Actb Mir96 Slc4a11 Cys1 Elmod3 Grid1 Hes1 Lrrn1 Rest
Myo6 Igf1r P2rx2 Synj2 Klc2 Otx1 m12Anu Ercc6 Pknox2 Slc4a7 rda Pdzd7 Ucn Idua Sun1 Pou4f3 Tub Grxcr1 Thrb Loxhd1 Mitf Fas Noxo1 Ngfr Pax8
Prickle1 Bbs4 Otos Syne4 cir Strc Otog Cdc14a Ildr1 Tomt Naglu Marveld2 Kcnq4 Tprn Tshr Alg10 Clic5 Ntrk2 Slitrk6 Slc25a13 Tmem63b nmf118 Eps8l2 Atg4b Slc7a14
Cm Acan Ercc8 Gy Grxcr2 Emx2 Hgf Cdkn1b Ap3d1 Slc17a8 Fgf10 Clrn1 Slc1a3 Eya1 Atoh1 Ocm Pcdh15 Zeb1 Apoe Pax2 Scrib Triobp Adgrv1 Shh Ptpn11
Ripor2 Ptprq Gsdme Cldn11 Slc12a7 Kcnj10 Esr2 Ush1c Barhl1 Col11a1 Notch1 Thra Bloc1s6 Gfi1 Chd7 Gpx1 Atp2b2 Cobl Elmod1 Gabrb3 Dlx5 Espn Tmtc4 Ush2a Rdx
Tspan12 Actg1 Sox9 Ndp Map3k1 Otop1 Wdpcp S1pr2 Tmie Col9a1 Tbx1 Usp53 Cdh23 Oc90 Chrna9 Jag1 Nox3 Tmprss3 Tmc1 Dvl3 Whrn Nog Calca Srrm4 Crsl
Lrp2 Eps8 Nr4a3 Slc19a2 Ids Nfkb1 Mpv17 Cdkn2d Smg9 Hes5 Pou1f1 Pou3f4 Osbpl2 Gpsm2 Fgfr1 Klhl18 Vangl2 Tecta Lrp6 Mctp1 Ednrb Wbp2 Wt cosa thd
Col11a2 Otoa Wfs1 Mcoln3 Dchs1 Insc Gabrb2 Cc2d2a Tmem43
